Organism: Homo sapiens
Source: Enrichr library dbGaP
Set type: genes mapped to variants associated with a trait
Resource: http://www.ncbi.nlm.nih.gov/gap

Genes (9):
- ACKR1 (atypical chemokine receptor 1 (Duffy blood group))
- FCER1A (Fc epsilon receptor Ia)
- HLA-W (major histocompatibility complex, class I, W (pseudogene))
- IL13 (interleukin 13)
- IL4R (interleukin 4 receptor)
- LPP (LIM domain containing preferred translocation partner in lipoma)
- NAB2 (NGFI-A binding protein 2)
- RAD50 (RAD50 double strand break repair protein)
- STAT6 (signal transducer and activator of transcription 6)

Set: Immunoglobulin E
